Organism: Arabidopsis thaliana
Source: Gene Ontology annotations
Aspect: molecular function
Evidence codes: IEA electronic annotation; ISS sequence or structural similarity

Genes annotated directly (4):
- AUD1 (NAD(P)-binding Rossmann-fold superfamily protein): enables, ISS PMID:11554483
- MUM4 (NAD-dependent epimerase/dehydratase family protein): enables, IEA
- RHM1 (rhamnose biosynthesis 1): enables, IEA
- RHM3 (rhamnose biosynthesis 3): enables, IEA

GO term: dTDP-glucose 4,6-dehydratase activity
Catalysis of the reaction: dTDP-glucose = dTDP-4-dehydro-6-deoxy-alpha-D-glucose + H2O.
Identifier: GO:0008460
Parent terms: is a hydro-lyase activity
